Organism: Escherichia coli K-12 MG1655
Source: iModulonDB, dataset modulome
Method: independent component analysis of an RNA expression compendium
Expression variance explained: 0.31%

Member genes:
- ybaY (b0453): PF09619 family lipoprotein YbaY [Function unknown]
- yaaX (b0005): DUF2502 domain-containing protein YaaX [Function unknown]
- ivy (b0220): periplasmic chaperone, inhibitor of vertebrate C-type lysozyme [Post-translational modification, protein turnover,and chaperones]
- yafK (b0224): L,D-transpeptidase domain-containing protein YafK [Cell wall/membrane/envelope biogenesis]
- yaiY (b0379): inner membrane protein [Function unknown]
- yajI (b0412): putative lipoprotein YajI [Cell wall/membrane/envelope biogenesis]
- ybcI (b0527): conserved inner membrane protein YbcI [Function unknown]
- ybdR (b0608): putative Zn(2(+))-dependent alcohol dehydrogenase YbdR [Amino acid transport and metabolism]
- ybgS (b0753): PF13985 family protein YbgS [Function unknown]
- ybjP (b0865): DUF3828 domain-containing lipoprotein YbjP [Cell wall/membrane/envelope biogenesis]
- aqpZ (b0875): water channel AqpZ [Carbohydrate transport and metabolism]
- yceB (b1063): putative lipid-binding lipoprotein YceB [Function unknown]
- ycfJ (b1110): PF05433 family protein YcfJ [Function unknown]
- ymgD (b1171): PF16456 family protein YmgD [Function unknown]
- ymgG (b1172): PF13488 family protein YmgG [Function unknown]
- galU (b1236): UTP--glucose-1-phosphate uridylyltransferase [Cell wall/membrane/envelope biogenesis]
- osmB (b1283): osmotically-inducible lipoprotein OsmB [Cell wall/membrane/envelope biogenesis]
- dgcM (b1341): diguanylate cyclase DgcM [Signal transduction mechanisms]
- hslJ (b1379): lipoprotein implicated in Novobiocin resistance [Post-translational modification, protein turnover,and chaperones]
- ydcF (b1414): DUF218 domain-containing protein YdcF [Function unknown]
- bdm (b1481): biofilm-dependent modulation protein [Function unknown]
- ydeI (b1536): BOF family protein YdeI [Function unknown]
- ydeJ (b1537): conserved protein YdeJ [Function unknown]
- mliC (b1639): inhibitor of c-type lysozyme, putative lipoprotein [Function unknown]
- ydiL (b1689): DUF1870 domain-containing protein YdiL [Function unknown]
- spy (b1743): ATP-independent periplasmic chaperone [Cell motility]
- rcsA (b1951): DNA-binding transcriptional activator RcsA [Transcription]
- yegS (b2086): lipid kinase [Nucleotide transport and metabolism]
- rcnB (b2107): periplasmic protein involved in nickel/cobalt export [Function unknown]
- eco (b2209): serine protease inhibitor ecotin [Cell wall/membrane/envelope biogenesis]
- rcsB (b2217): DNA-binding transcriptional activator RcsB [Transcription]
- yfdC (b2347): inner membrane protein YfdC [Inorganic ion transport and metabolism]
- ypeC (b2390): DUF2502 domain-containing protein YpeC [Function unknown]
- ypfG (b2466): DUF1176 domain-containing protein YpfG [Function unknown]
- ygaC (b2671): protein YgaC [Function unknown]
- ascB (b2716): 6-phospho-beta-glucosidase AscB [Carbohydrate transport and metabolism]
- iap (b2753): alkaline phosphatase isozyme conversion protein [Function unknown]
- ygdI (b2809): DUF903 domain-containing lipoprotein YgdI [Cell wall/membrane/envelope biogenesis]
- ygdR (b2833): DUF903 domain-containing lipoprotein YgdR [Function unknown]
- ygfI (b2921): putative LysR-type DNA-binding transcriptional regulator YgfI [Transcription]
- yggE (b2922): uncharacterized protein YggE [Function unknown]
- loiP (b2936): metalloprotease LoiP [Post-translational modification, protein turnover,and chaperones]
- galP (b2943): galactose:H(+) symporter [Amino acid transport and metabolism]
- yghA (b3003): NADP(+)-dependent aldehyde reductase [Lipid transport and metabolism]
- yhbO (b3153): protein/nucleic acid deglycase 2 [Function unknown]
- igaA (b3398): inner membrane protein - inhibits the Rcs signaling pathway [Function unknown]
- yiaD (b3552): PF13488 family lipoprotein YiaD [Cell wall/membrane/envelope biogenesis]
- yjbE (b4026): uncharacterized protein YjbE
- yjbJ (b4045): putative stress response protein [Function unknown]
- treR (b4241): DNA-binding transcriptional repressor TreR [Transcription]
- osmY (b4376): periplasmic chaperone OsmY [Function unknown]
- yjdP (b4487): protein YjdP
- yciX (b4523): uncharacterized protein YciX
- yobH (b4536): protein YobH [Function unknown]
- ysaB (b4553): putative lipoprotein YsaB [Function unknown]
- ytjA (b4568): DUF1328 domain-containing protein YtjA [Function unknown]
- ymgI (b4593): uncharacterized protein YmgI

iModulon: UC-4 iModulon
Function: Unknown
Category: Unknown
